Organism: Homo sapiens
Source: miEAA, HMDD precursor

microRNAs (6):
hsa-mir-132, hsa-mir-34a, hsa-mir-223, hsa-mir-212, hsa-mir-21, hsa-mir-659

microRNA set: Dementia
